SAM domain binding (GO:0032093)
Homo sapiens, miEAA, GO Annotations indirect mature

microRNAs (1):
- hsa-miR-218-5p
